Set: synaptic transmission
Species: Homo sapiens
Database: Harmonizome dataset GO Biological Process Annotations 2015
Description: The process of communication from a neuron to a target (neuron, muscle, or secretory cell) across a synapse. (Gene Ontology, GO_0007268)
Link: http://amigo.geneontology.org/amigo/term/GO:0007268
Set type: biological process

Genes (448):
ABAT, ABCC8, ABCC9, ACHE, ACTN2, ADCY1, ADCY2, ADCY3, ADCY4, ADCY5, ADCY6, ADCY7, ADCY8, ADCY9, AKAP5, AKAP9, ALDH2, ALDH5A1, ALS2, AMPH, ANXA9, AP2A1, AP2A2, AP2B1, AP2M1,
AP2S1, APBA1, APBA2, APBA3, APOE, ARHGEF9, ASIC2, ATXN3, BRAF, BSN, CACNA1A, CACNA1B, CACNA1C, CACNA1E, CACNA1G, CACNB1, CACNB2, CACNB3, CACNB4, CACNG2, CACNG3, CACNG4, CACNG8, CAMK2A, CAMK2B,
CAMK2D, CAMK2G, CAMK4, CAMKK1, CARTPT, CBLN1, CDH8, CDK5, CHAT, CHRM1, CHRM2, CHRM3, CHRM4, CHRM5, CHRNA1, CHRNA10, CHRNA2, CHRNA3, CHRNA4, CHRNA5, CHRNA6, CHRNA9, CHRNB1, CHRNB2, CHRNB3,
CHRNB4, CHRND, CHRNE, CHRNG, CLSTN3, CMKLR2, CNIH2, CNIH3, CNP, COMT, CORT, CPLX1, CPNE6, CREB1, CRH, CRHBP, DBH, DLG1, DLG2, DLG3, DLG4, DLGAP1, DLGAP2, DNAJC5, DOC2A,
DRD1, DRD2, DRD3, DRD4, DRD5, DTNA, EGR3, EPB41L1, ETV5, FGF12, FGF14, GABARAP, GABBR1, GABBR2, GABRA1, GABRA2, GABRA3, GABRA4, GABRA5, GABRA6, GABRB1, GABRB2, GABRB3, GABRD, GABRG1,
GABRG2, GABRG3, GABRQ, GABRR1, GABRR2, GABRR3, GAD1, GAD2, GALR2, GALR3, GIPC1, GJA10, GJC1, GJD2, GLRA1, GLRB, GLS, GLS2, GLUL, GNAI1, GNAI2, GNAI3, GNAL, GNAT3, GNB1,
GNB2, GNB3, GNG10, GNG12, GNG2, GNG3, GNG4, GNG5, GNG7, GNG8, GNGT1, GNGT2, GPR149, GPR176, GRIA1, GRIA2, GRIA3, GRIA4, GRID1, GRID2, GRIK1, GRIK2, GRIK3, GRIK4, GRIK5,
GRIN1, GRIN2A, GRIN2B, GRIN2C, GRIN2D, GRIN3A, GRIN3B, GRIP1, GRIP2, GRM1, GRM2, GRM3, GRM4, GRM5, GRM6, GRM7, HAP1, HCN1, HCN2, HCN3, HCN4, HCRT, HCRTR1, HCRTR2, HOMER1,
HRAS, HRH2, HSPA8, HTR1B, HTR1D, HTR1E, HTR1F, HTR2A, HTR2C, HTR3A, HTR3B, HTR4, HTR6, HTR7, KCNA1, KCNA10, KCNA2, KCNA3, KCNA4, KCNA5, KCNA6, KCNA7, KCNAB1, KCNAB2, KCNAB3,
KCNB1, KCNB2, KCNC1, KCNC2, KCNC3, KCNC4, KCND1, KCND2, KCND3, KCNF1, KCNG1, KCNG2, KCNG3, KCNG4, KCNH1, KCNH2, KCNH3, KCNH4, KCNH5, KCNH6, KCNH7, KCNH8, KCNIP2, KCNJ1, KCNJ10,
KCNJ11, KCNJ12, KCNJ14, KCNJ15, KCNJ16, KCNJ2, KCNJ3, KCNJ4, KCNJ5, KCNJ6, KCNJ8, KCNJ9, KCNK1, KCNK10, KCNK13, KCNK16, KCNK17, KCNK18, KCNK2, KCNK3, KCNK4, KCNK6, KCNK7, KCNK9, KCNMA1,
KCNMB1, KCNMB2, KCNMB3, KCNMB4, KCNN1, KCNN2, KCNN3, KCNN4, KCNQ1, KCNQ2, KCNQ3, KCNQ4, KCNQ5, KCNS1, KCNS2, KCNS3, KCNV1, KCNV2, KIF1B, KIF5A, LPAR3, LRP6, MAOA, MAPK1, MBP,
MDM2, MINK1, MPZ, MTNR1B, MYCBPAP, MYLK2, MYO5A, MYO6, NAPA, NCALD, NEFL, NOVA1, NPBWR1, NPBWR2, NPFF, NPFFR1, NPFFR2, NPTX1, NPTX2, NPY, NPY5R, NQO1, NRXN1, NRXN2, NRXN3,
NSF, NTF3, NTSR1, OMP, OPRD1, OPRK1, OPRL1, OPRM1, P2RX1, P2RX2, P2RX3, P2RY11, PAFAH1B1, PANX1, PANX2, PCDH8, PCDHB10, PCDHB11, PCDHB13, PCDHB14, PCDHB16, PCDHB2, PCDHB3, PCDHB4, PCDHB5,
PCDHB6, PCDHB9, PDE7B, PDPK1, PDYN, PICK1, PLAT, PLCB1, PLCB2, PLCB3, PLP1, PMCH, PMP22, PNOC, PPFIA1, PPFIA2, PPFIA3, PPFIA4, PRKACB, PRKCA, PRKCB, PRKCG, PRKN, PTEN, PTGDR2,
RAB3A, RAF1, RAPSN, RASD2, RASGRF1, RASGRF2, RIC3, RIMS1, RIT2, RPS6KA1, RPS6KA2, RPS6KA3, RPS6KA6, RRAS, SCN1B, SCN2B, SDCBP, SHC3, SLC12A5, SLC17A7, SLC18A2, SLC18A3, SLC1A1, SLC1A2, SLC1A3,
SLC1A4, SLC1A6, SLC22A2, SLC32A1, SLC38A1, SLC38A2, SLC5A7, SLC6A1, SLC6A11, SLC6A12, SLC6A13, SLC6A2, SLC6A3, SLC6A5, SLITRK5, SNAP25, SNAP91, SNCB, SNCG, SST, SSTR1, SSTR2, SSTR3, SSTR4, SSTR5,
STAC3, STX1A, STXBP1, SYN1, SYN2, SYPL1, SYT1, SYT5, TAC1, TH, TMOD2, TPGS1, TSPO, TSPOAP1, UNC119, UNC13A, UNC13B, UNC13C, USP14, UTS2, VAMP2, VDAC1, VIPR1
